Organism: Sus scrofa
Source: Gene Ontology annotations
Aspect: molecular function
Evidence codes: IEA electronic annotation

Genes annotated directly: enables, IEA (4):
- PAH (phenylalanine hydroxylase)
- TPH2 (tryptophan hydroxylase 2)
- TPH1 (tryptophan hydroxylase 1)
- TH (tyrosine hydroxylase)

Further genes annotated to more specific terms (2):
- AGMO (alkylglycerol monooxygenase)
- PCBD1 (pterin-4 alpha-carbinolamine dehydratase 1)

GO term: oxidoreductase activity, acting on paired donors, with incorporation or reduction of molecular oxygen, reduced pteridine as one donor, and incorporation of one atom of oxygen
Catalysis of an oxidation-reduction (redox) reaction in which hydrogen or electrons are transferred from reduced pteridine and one other donor, and one atom of oxygen is incorporated into one donor.
Identifier: GO:0016714
Parent terms: is a monooxygenase activity; is a oxidoreductase activity, acting on paired donors, with incorporation or reduction of molecular oxygen
Child terms with annotated genes: phenylalanine 4-monooxygenase activity (2); tryptophan 5-monooxygenase activity (2); tyrosine 3-monooxygenase activity (1); glyceryl-ether monooxygenase activity (1)
